# Kinome_1164

Organism: Homo sapiens
Source: DSigDB
Evidence: kinase inhibitor profiling, Roche panel

Targets (1):
- CDC7 (cell division cycle 7): Ki 7.94328 nM
